protein-containing complex binding
Xenopus laevis, Gene Ontology annotations

Binding to a macromolecular complex.

Identifier: GO:0044877
Synonyms: protein complex binding
Parent terms: is a binding
Child terms with annotated genes: integrin binding (12); collagen binding (6); anaphase-promoting complex binding (4); spectrin binding (4); nucleosome binding (14); G-protein beta/gamma-subunit complex binding (27); AP-1 adaptor complex binding (2); AP-3 adaptor complex binding (1); ribonucleoprotein complex binding (53); activin binding (1); actin filament binding (57); proteasome binding (4); dynein complex binding (11); protein-lipid complex binding (1); Arp2/3 complex binding (2); MCM complex binding (2)
Aspect: molecular function
Evidence codes: IEA electronic annotation; IPI physical interaction; ISS sequence or structural similarity

Genes annotated directly (3):
- flcn.S (folliculin S homeolog): enables, ISS
- tepsin.S (ENTH domain containing 2 S homeolog): enables, ISS
- vcp.S (valosin containing protein S homeolog): enables, IPI with ssrp1.S (has input FACT complex) PMID:10682845

Genes annotated directly: enables, IEA (12):
- actn3.L (actinin alpha 3 L homeolog)
- actn3.S (actinin alpha 3 S homeolog)
- apc.L (adenomatous polyposis coli L homeolog)
- apc.S (adenomatous polyposis coli S homeolog)
- brk1.L (BRICK1, SCAR/WAVE actin-nucleating complex subunit L homeolog)
- brk1.S (BRICK1, SCAR/WAVE actin-nucleating complex subunit S homeolog)
- hmbox1.L (homeobox containing 1 L homeolog)
- hmbox1.S (homeobox containing 1 S homeolog)
- kif3a.L (kinesin family member 3A L homeolog)
- kif3a.S (kinesin family member 3A S homeolog)
- mtor.L (mechanistic target of rapamycin kinase L homeolog)
- pex26.L (peroxisomal biogenesis factor 26 L homeolog)

Further genes annotated to more specific terms (199):
hmgn3.L, fscn2.S, ctnna1.L, gnai1.L, pik3r5.S, gnaq.L, bag6.L, cirbp.L, ppp1r42.L, myh10.S, letm2.S, cfl2.L, flnc.L, eif2a.S, dnaaf8.L, wdr1.S, letm2.L, rack1.S, gnai3.S, psme4.L, znf593.S, hmgn1.S, vcl.S, myo6.L, pes1.S,
guf1.L, pls3.L, bag6.S, pym1.L, ap1ar.L, wdr12.S, gnao1.L, cfl1.S, ctnna1.S, pafah1b1.L, wdr1.L, psmf1.L, srp68.S, hmgn2.S, gnai2.L, fgf2.L, cfl1.L, gsn.S, cdc20.L, myh15.L, bicd1.S, myh6.L, fgf1.L, sbds.S, letm1.S,
lcp1.L, dhx29.L, pafah1b1.S, ddr2.L, bop1.S, ctnnal1.S, bicd2.L, traip.L, eif5a2.L, mllt10.L, igf2.L, ola1.S, eif3k.S, flnb.L, cdc20b.L, hmgn3.S, dhx9.L, ihh.S, cd9.S, gna11.L, znf593.L, srp68.L, svep1.L, flii.L, smarca5.S,
hmgn1.L, hip1r.L, nisch.S, vill.L, gna13.S, camsap1.S, shroom4.L, hip1r.S, camsap2.S, npnt.S, fzr1.L, bicd2.S, fmr1.S, srpra.L, dapl1.S, sptbn2.L, vil1.L, nmd3.L, fkbp1a.L, fscn2.L, sap30l.L, csde1.S, tmem147.S, sap30l.S, pls1.L,
nomo3.L, shroom2.L, gmfb.L, bicd1.L, serpinh1.S, gmfg.S, fmr1.L, hip1.S, eif6.S, lama5.L, myh3.S, capg.L, gnas.S, myh9.S, cxcl12.L, mmp13l.L, shroom1.L, ctnna2.L, vill.S, myh11.S, letmd1.L, shroom3.L, eif6.L, myh11.L, hmgn2.L,
myh13.S, gnat2.S, tpm1.L, gnas.L, npnt.L, cdc20.S, myo6.S, myh6.S, eif5a2.S, gna13.L, flii.S, camsap3.L, shfl.L, scin.L, csde1.L, neil3.L, avil.L, thy1.L, flnc.S, rack1.L, gnat1.S, serpinh1.L, gnai2.S, gnal.L, pls1.S,
ctnna2.S, fscn1.S, gnaz.L, habp4.L, dnajc2.S, cirbp.S, ola1.L, mllt6.L, igf2.S, gnaq.S, habp4.S, camsap2.L, bop1.L, vil1.S, eif2a.L, gsn.L, gna14.S, ptcd3.L, gna15.S, letm1.L, pelo.L, lcp1.S, tma16.L, gnaz.S, ap1ar.S,
cinp.S, eif3k.L, gnat1.L, gnai1.S, gnao1.S, gna14.L, pi4k2a.L, dnajc2.L, parp1.L, gna11.S, cenpf.L, gna15.L, ddr2.S, myh1.L, mllt10.S, ccdc47.S, pes1.L, smarca5.L, nrap.L, dapl1.L, gnal.S, fscn1.L, myh9.L, ddr2l.S
